GO term: clathrin coat of coated pit
Species: Candidozyma auris
Database: Gene Ontology annotations
Description: The coat found on coated pits and the coated vesicles derived from coated pits; comprises clathrin and the AP-2 adaptor complex.
Identifier: GO:0030132
Parent terms: is a clathrin coat; is a plasma membrane protein complex; part of clathrin-coated pit
Aspect: cellular component
Evidence codes: IEA electronic annotation

Genes annotated directly: part of, IEA (4):
CJI97_003141, B9J08_002206, B9J08_003069, CJI97_001576
